Organism: Homo sapiens
Source: miEAA, NPInter precursor

microRNAs (4):
hsa-mir-181d, hsa-mir-194-2, hsa-mir-411, hsa-mir-6807

microRNA set: DNAJC10
